extracellular ligand-gated ion channel activity (GO:0005230)
Caenorhabditis elegans, WormEnrichr library Coexpression Predicted GO Molecular Function 2018

Set type: genes predicted for the term from their co-expression with genes already linked to it

Genes (200):
aat-5, abts-3, acc-4, acr-12, acr-14, acr-15, acr-19, acr-2, aex-3, aex-6, amt-3, arrd-17, avr-14, cal-4, capa-1, cat-1, ccb-1, cdk-14, cdkl-1, cest-19, cha-1, che-7, cho-1, cka-2, ckk-1,
ckr-2, clip-1, cmk-1, cpna-4, cpna-5, daf-37, daf-38, daf-7, dat-1, deg-3, dgk-1, dhhc-11, dop-1, dop-2, dop-3, dop-5, dyn-1, eat-4, egl-2, egl-21, egl-23, egl-36, egl-47, exp-2, F10E7.9,
F21D12.3, F26E4.3, F43C9.2, flp-1, flp-11, flp-18, flp-7, flp-9, gar-1, gar-2, gar-3, gbb-1, gbb-2, glc-3, glc-4, glr-1, glr-3, glr-5, gnrr-4, gpa-14, gpa-2, gpa-3, gpa-7, gpcp-1, H10E21.5,
ida-1, inx-1, irk-1, jnk-1, kcc-2, kcnl-1, kcnl-2, kcnl-3, kcnl-4, kin-29, klp-13, klp-4, klu-1, klu-2, kvs-1, kvs-2, kvs-3, lev-1, lgc-30, lgc-38, lgc-39, lgc-4, lgc-41, lgc-46, lgc-55,
lgc-56, lgc-57, lgc-58, lim-4, lron-14, M03C11.1, mapk-15, marc-5, mec-1, mec-10, mec-17, mec-2, mec-3, mec-4, mec-7, mgl-3, mod-1, mps-1, ncx-4, ncx-5, nhr-258, nmr-1, npr-16, npr-18, npr-26,
npr-27, npr-28, npr-3, npr-4, pag-3, pde-1, pde-4, pdfr-1, pitp-1, plc-1, ptl-1, rab-3, rab-37, sad-1, sbt-1, scd-2, seb-3, ser-2, ser-7, shk-1, shl-1, shw-1, slo-1, slo-2, snt-1,
snt-3, snt-4, snt-7, sra-12, sta-1, sulp-1, syd-1, T08G11.3, tag-180, tax-6, tbc-16, tbc-18, tbc-8, tig-2, tmc-1, tom-1, tpa-1, trk-1, trp-1, trp-2, twk-17, twk-29, twk-3, twk-43, twnk-1,
tyra-2, tyra-3, ubc-17, ubc-21, ugt-56, unc-10, unc-103, unc-104, unc-13, unc-14, unc-18, unc-2, unc-25, unc-36, unc-38, unc-43, unc-47, unc-49, unc-58, unc-7, unc-77, unc-8, unc-80, unc-86, unc-9
